Organism: Homo sapiens
Source: Harmonizome dataset InterPro Predicted Protein Domain Annotations
Set type: protein domain
Association: protein-protein domain associations by sequence similarity to domain signatures
Measurement: association by computational motif search

Genes (8):
GPX1 GPX7 GPX5 GPX3 GPX2 GPX8 GPX4 GPX6

Gene list: Glutathione peroxidase
Link: https://www.ebi.ac.uk/interpro/entry/IPR000889
